# clathrin-coated endocytic vesicle membrane (GO:0030669)

Organism: Homo sapiens
Source: miEAA, GO Annotations indirect mature

microRNAs (996):
hsa-miR-6086 hsa-miR-429 hsa-miR-3121-3p hsa-miR-498-5p hsa-miR-8087 hsa-miR-520c-3p hsa-miR-4684-5p hsa-miR-6867-5p hsa-miR-133b hsa-miR-149-3p hsa-miR-5587-3p hsa-miR-5192 hsa-miR-6772-5p hsa-miR-1908-5p hsa-let-7i-5p hsa-miR-144-3p hsa-miR-454-3p hsa-miR-137-3p hsa-miR-6849-3p hsa-miR-3690 hsa-miR-329-3p hsa-miR-107 hsa-miR-874-5p hsa-miR-5681a hsa-miR-6835-3p
hsa-miR-203a-3p hsa-miR-5089-5p hsa-miR-148a-5p hsa-miR-3161 hsa-miR-6779-5p hsa-miR-6756-5p hsa-miR-29a-3p hsa-miR-4690-5p hsa-miR-7977 hsa-miR-6870-5p hsa-miR-588 hsa-miR-4723-5p hsa-miR-6736-3p hsa-miR-6741-5p hsa-miR-6815-5p hsa-miR-5186 hsa-miR-4638-5p hsa-miR-548b-3p hsa-miR-543 hsa-miR-548aj-5p hsa-miR-3132 hsa-miR-150-5p hsa-miR-378a-5p hsa-miR-3173-3p hsa-miR-27a-5p
hsa-miR-142-5p hsa-miR-4251 hsa-miR-5700 hsa-miR-4262 hsa-miR-6761-5p hsa-miR-3674 hsa-miR-6724-5p hsa-miR-520e-3p hsa-miR-619-5p hsa-miR-6770-5p hsa-miR-6869-5p hsa-miR-365b-5p hsa-miR-6130 hsa-miR-2116-3p hsa-miR-885-5p hsa-miR-6511b-5p hsa-miR-4732-5p hsa-miR-769-3p hsa-miR-4635 hsa-miR-711 hsa-miR-6782-5p hsa-miR-224-5p hsa-miR-302b-5p hsa-miR-6758-3p hsa-miR-1183
hsa-miR-4512 hsa-miR-5683 hsa-miR-450b-5p hsa-miR-6894-5p hsa-miR-4691-3p hsa-miR-128-2-5p hsa-miR-609 hsa-miR-6838-5p hsa-miR-597-3p hsa-miR-519d-3p hsa-miR-569 hsa-miR-8059 hsa-miR-548ac hsa-miR-4789-3p hsa-miR-99a-3p hsa-miR-3926 hsa-miR-934 hsa-miR-4695-5p hsa-miR-4675 hsa-miR-4496 hsa-miR-548z hsa-miR-7851-3p hsa-miR-148a-3p hsa-miR-30e-3p hsa-miR-98-5p
hsa-miR-197-5p hsa-miR-4437 hsa-miR-769-5p hsa-miR-214-5p hsa-miR-3133 hsa-miR-765 hsa-miR-4710 hsa-miR-624-5p hsa-miR-370-5p hsa-miR-3672 hsa-miR-6806-3p hsa-miR-6780a-3p hsa-miR-3148 hsa-miR-4784 hsa-miR-99a-5p hsa-miR-4795-5p hsa-miR-548h-3p hsa-miR-377-3p hsa-miR-548ae-3p hsa-miR-4477b hsa-miR-345-3p hsa-miR-509-3p hsa-miR-526b-3p hsa-miR-548m hsa-miR-564
hsa-miR-638 hsa-miR-485-3p hsa-miR-3171 hsa-miR-22-5p hsa-miR-301a-3p hsa-miR-6757-5p hsa-miR-1277-5p hsa-miR-3155b hsa-miR-186-5p hsa-miR-2276-3p hsa-miR-3159 hsa-miR-4530 hsa-miR-365a-5p hsa-miR-3184-5p hsa-miR-3913-5p hsa-miR-135a-3p hsa-miR-4717-3p hsa-miR-548g-5p hsa-miR-7159-3p hsa-miR-3975 hsa-miR-7703 hsa-miR-4280 hsa-miR-627-3p hsa-miR-3622b-5p hsa-miR-6506-5p
hsa-miR-423-5p hsa-miR-4727-5p hsa-miR-2114-5p hsa-miR-185-5p hsa-miR-5682 hsa-miR-5196-5p hsa-miR-4722-5p hsa-miR-376c-3p hsa-miR-1972 hsa-miR-4505 hsa-miR-466 hsa-miR-4460 hsa-miR-5011-5p hsa-miR-200c-3p hsa-miR-3924 hsa-miR-181c-5p hsa-miR-7854-3p hsa-miR-1272 hsa-miR-5588-3p hsa-miR-187-5p hsa-miR-1266-3p hsa-miR-3689d hsa-miR-3910 hsa-miR-5688 hsa-miR-3689a-3p
hsa-miR-1304-3p hsa-miR-593-3p hsa-miR-4645-5p hsa-miR-4492 hsa-miR-6859-5p hsa-miR-326 hsa-miR-302f hsa-miR-6766-5p hsa-miR-499a-5p hsa-miR-6765-5p hsa-miR-877-5p hsa-miR-520d-3p hsa-miR-4286 hsa-miR-3155a hsa-miR-374a-5p hsa-miR-561-5p hsa-miR-6715a-3p hsa-miR-370-3p hsa-miR-320a-3p hsa-miR-4435 hsa-miR-3915 hsa-miR-499b-5p hsa-miR-6778-3p hsa-miR-9500 hsa-miR-487a-3p
hsa-miR-128-1-5p hsa-miR-625-5p hsa-miR-221-5p hsa-miR-30b-5p hsa-miR-5787 hsa-miR-542-5p hsa-miR-216a-3p hsa-miR-5739 hsa-miR-875-5p hsa-miR-381-5p hsa-miR-4533 hsa-miR-3174 hsa-miR-16-5p hsa-miR-212-3p hsa-miR-92a-3p hsa-miR-4325 hsa-miR-3942-3p hsa-miR-2115-5p hsa-miR-4713-5p hsa-miR-541-3p hsa-miR-4789-5p hsa-miR-4257 hsa-miR-3689b-3p hsa-miR-5692b hsa-let-7f-2-3p
hsa-miR-21-5p hsa-miR-3652 hsa-miR-4715-5p hsa-miR-6508-3p hsa-miR-210-3p hsa-miR-221-3p hsa-miR-153-5p hsa-miR-6842-5p hsa-miR-373-3p hsa-miR-3618 hsa-miR-532-3p hsa-miR-6832-3p hsa-miR-3682-3p hsa-miR-3125 hsa-miR-1286 hsa-miR-216b-3p hsa-miR-548f-5p hsa-miR-4659a-3p hsa-miR-132-3p hsa-miR-6891-3p hsa-miR-6769a-3p hsa-miR-761 hsa-miR-3617-5p hsa-miR-8073 hsa-miR-6747-5p
hsa-miR-664b-3p hsa-miR-4803 hsa-miR-627-5p hsa-miR-381-3p hsa-miR-4797-5p hsa-miR-4749-5p hsa-miR-590-3p hsa-miR-3978 hsa-let-7f-5p hsa-miR-612 hsa-miR-135a-5p hsa-miR-513a-5p hsa-miR-524-5p hsa-miR-6771-5p hsa-let-7b-5p hsa-miR-149-5p hsa-miR-548ah-3p hsa-miR-4689 hsa-miR-4455 hsa-miR-7856-5p hsa-miR-4649-3p hsa-miR-519c-3p hsa-miR-6818-3p hsa-miR-4644 hsa-miR-219a-5p
hsa-miR-548am-3p hsa-miR-6854-5p hsa-miR-133a-5p hsa-miR-4755-5p hsa-miR-301b-3p hsa-miR-6834-3p hsa-miR-6751-5p hsa-miR-670-5p hsa-miR-96-5p hsa-miR-30d-5p hsa-miR-544a hsa-miR-3605-5p hsa-miR-6828-5p hsa-miR-2392 hsa-miR-6799-5p hsa-miR-4640-5p hsa-miR-4727-3p hsa-miR-6831-3p hsa-miR-4314 hsa-miR-7-2-3p hsa-miR-92a-2-5p hsa-miR-124-3p hsa-miR-1587 hsa-miR-4694-3p hsa-miR-199a-5p
hsa-miR-30e-5p hsa-miR-6127 hsa-miR-450b-3p hsa-miR-206 hsa-miR-4421 hsa-miR-7160-3p hsa-miR-1227-3p hsa-miR-382-3p hsa-miR-6072 hsa-miR-6842-3p hsa-miR-744-5p hsa-miR-605-5p hsa-miR-656-5p hsa-miR-497-5p hsa-miR-30a-3p hsa-miR-4766-5p hsa-miR-1283 hsa-miR-506-3p hsa-miR-4673 hsa-miR-1281 hsa-miR-651-3p hsa-miR-1321 hsa-miR-519b-3p hsa-miR-3688-5p hsa-miR-7150
hsa-miR-7847-3p hsa-miR-624-3p hsa-miR-6830-5p hsa-miR-1275 hsa-miR-6780b-3p hsa-miR-578 hsa-miR-6863 hsa-miR-6777-3p hsa-miR-4731-5p hsa-miR-3663-3p hsa-miR-3675-3p hsa-miR-4641 hsa-miR-4528 hsa-miR-571 hsa-miR-5004-5p hsa-miR-1178-5p hsa-miR-6805-3p hsa-miR-5093 hsa-miR-8053 hsa-miR-205-3p hsa-miR-889-3p hsa-miR-599 hsa-miR-4726-5p hsa-miR-3611 hsa-miR-6811-5p
hsa-miR-7114-5p hsa-miR-548az-5p hsa-miR-1-5p hsa-miR-875-3p hsa-miR-5006-3p hsa-miR-6749-3p hsa-miR-502-5p hsa-miR-6765-3p hsa-miR-8084 hsa-miR-4468 hsa-miR-300 hsa-miR-7-5p hsa-miR-3622b-3p hsa-miR-371b-5p hsa-miR-484 hsa-miR-4474-3p hsa-miR-4481 hsa-miR-152-5p hsa-miR-4426 hsa-miR-6891-5p hsa-miR-5589-3p hsa-miR-3911 hsa-miR-5001-5p hsa-miR-6890-3p hsa-miR-3183
hsa-miR-1226-3p hsa-miR-1225-3p hsa-miR-6756-3p hsa-miR-595 hsa-miR-6740-5p hsa-miR-410-3p hsa-miR-493-3p hsa-miR-190a-5p hsa-miR-4500 hsa-miR-4656 hsa-miR-451a hsa-miR-762 hsa-miR-6165 hsa-miR-940 hsa-miR-6079 hsa-miR-340-5p hsa-miR-199a-3p hsa-miR-31-5p hsa-miR-4674 hsa-let-7c-5p hsa-miR-4539 hsa-miR-4717-5p hsa-miR-10b-5p hsa-miR-4747-5p hsa-miR-3143
hsa-miR-574-3p hsa-miR-369-5p hsa-miR-1229-5p hsa-miR-215-5p hsa-miR-629-3p hsa-miR-6826-3p hsa-miR-17-5p hsa-miR-5680 hsa-let-7e-5p hsa-miR-6829-5p hsa-miR-4742-3p hsa-miR-5692a hsa-miR-4307 hsa-miR-298 hsa-miR-5197-5p hsa-miR-5584-3p hsa-miR-4516 hsa-miR-6833-3p hsa-miR-33a-3p hsa-miR-5590-3p hsa-miR-372-5p hsa-miR-20a-5p hsa-miR-670-3p hsa-miR-99b-3p hsa-miR-6796-3p
hsa-miR-6781-5p hsa-let-7d-5p hsa-miR-4433b-3p hsa-miR-5001-3p hsa-miR-3146 hsa-miR-500b-3p hsa-miR-297 hsa-miR-3923 hsa-miR-3193 hsa-miR-6809-5p hsa-miR-4678 hsa-miR-6821-3p hsa-miR-4537 hsa-miR-302c-5p hsa-miR-4319 hsa-miR-374b-3p hsa-miR-302e hsa-miR-6784-3p hsa-miR-6844 hsa-miR-202-3p hsa-miR-3199 hsa-miR-6875-3p hsa-miR-6089 hsa-miR-548c-3p hsa-miR-6780a-5p
hsa-miR-5094 hsa-miR-532-5p hsa-miR-299-5p hsa-miR-548x-3p hsa-miR-4719 hsa-miR-4756-5p hsa-miR-339-5p hsa-miR-551b-5p hsa-miR-22-3p hsa-miR-4252 hsa-miR-6129 hsa-miR-6895-3p hsa-miR-6811-3p hsa-miR-4728-5p hsa-miR-194-5p hsa-miR-6083 hsa-miR-6893-3p hsa-miR-1299 hsa-miR-8064 hsa-miR-6788-5p hsa-miR-412-3p hsa-miR-548s hsa-miR-455-3p hsa-miR-6771-3p hsa-miR-573
hsa-miR-6864-3p hsa-miR-3137 hsa-miR-6803-5p hsa-miR-7158-3p hsa-miR-93-5p hsa-miR-3065-5p hsa-miR-4745-5p hsa-miR-2861 hsa-miR-10a-5p hsa-miR-3124-3p hsa-miR-6515-5p hsa-miR-27a-3p hsa-miR-18a-3p hsa-miR-6759-5p hsa-miR-4733-5p hsa-miR-145-5p hsa-miR-516b-5p hsa-miR-4699-3p hsa-miR-146b-5p hsa-miR-124-5p hsa-miR-6865-5p hsa-miR-8055 hsa-miR-27b-3p hsa-miR-513b-5p hsa-miR-6884-5p
hsa-miR-4795-3p hsa-miR-130a-3p hsa-let-7a-5p hsa-miR-1273h-5p hsa-miR-1249-5p hsa-miR-30d-3p hsa-let-7a-3p hsa-miR-1236-5p hsa-miR-369-3p hsa-miR-3666 hsa-miR-3973 hsa-miR-494-3p hsa-miR-6090 hsa-miR-1266-5p hsa-miR-9-5p hsa-miR-659-3p hsa-miR-302d-5p hsa-miR-2054 hsa-miR-650 hsa-miR-136-5p hsa-miR-152-3p hsa-miR-7111-3p hsa-miR-3620-5p hsa-miR-3135b hsa-miR-515-5p
hsa-miR-4778-3p hsa-miR-1468-3p hsa-miR-6822-5p hsa-miR-1910-5p hsa-miR-585-5p hsa-miR-4446-5p hsa-miR-6793-5p hsa-miR-103a-3p hsa-miR-5698 hsa-miR-103a-2-5p hsa-miR-5691 hsa-miR-192-5p hsa-miR-4693-3p hsa-miR-5047 hsa-miR-491-5p hsa-miR-503-5p hsa-miR-141-5p hsa-miR-1185-1-3p hsa-miR-222-5p hsa-miR-1827 hsa-miR-4665-5p hsa-miR-4498 hsa-miR-889-5p hsa-miR-133a-3p hsa-miR-101-3p
hsa-miR-4301 hsa-miR-3664-3p hsa-miR-372-3p hsa-miR-17-3p hsa-miR-887-5p hsa-miR-4524b-3p hsa-miR-4734 hsa-miR-195-3p hsa-miR-5187-3p hsa-miR-7162-3p hsa-miR-183-3p hsa-miR-6845-3p hsa-miR-155-5p hsa-miR-4705 hsa-miR-516b-3p hsa-miR-6721-5p hsa-miR-302a-3p hsa-miR-30c-1-3p hsa-miR-548aw hsa-miR-4482-3p hsa-miR-4762-3p hsa-miR-548d-3p hsa-miR-96-3p hsa-miR-6738-3p hsa-miR-759
hsa-miR-924 hsa-miR-30a-5p hsa-miR-6893-5p hsa-miR-6793-3p hsa-miR-6133 hsa-miR-4768-3p hsa-miR-527 hsa-miR-516a-3p hsa-miR-4735-5p hsa-miR-6504-3p hsa-miR-5584-5p hsa-miR-3613-3p hsa-miR-30c-2-3p hsa-miR-6836-3p hsa-miR-4306 hsa-miR-6808-5p hsa-miR-2117 hsa-miR-4326 hsa-miR-3622a-3p hsa-miR-6877-5p hsa-miR-3122 hsa-miR-6752-5p hsa-miR-3074-5p hsa-miR-6835-5p hsa-miR-1228-3p
hsa-miR-4452 hsa-miR-3665 hsa-miR-4780 hsa-miR-5010-3p hsa-miR-642a-5p hsa-miR-616-5p hsa-miR-6716-5p hsa-miR-302c-3p hsa-miR-942-3p hsa-miR-8052 hsa-miR-302b-3p hsa-miR-6128 hsa-miR-505-3p hsa-miR-641 hsa-miR-548bb-3p hsa-miR-130b-3p hsa-miR-4524a-5p hsa-miR-200a-3p hsa-miR-4295 hsa-miR-6858-5p hsa-miR-4741 hsa-miR-4786-3p hsa-miR-4739 hsa-let-7g-5p hsa-miR-3977
hsa-miR-6131 hsa-miR-3658 hsa-miR-6825-5p hsa-miR-487b-3p hsa-miR-518a-5p hsa-miR-760 hsa-miR-6516-5p hsa-miR-4263 hsa-miR-4312 hsa-miR-18a-5p hsa-miR-8068 hsa-miR-1911-5p hsa-miR-6514-3p hsa-miR-26b-5p hsa-miR-6731-3p hsa-miR-450a-1-3p hsa-miR-330-3p hsa-miR-4442 hsa-miR-3916 hsa-miR-6856-3p hsa-miR-219a-1-3p hsa-miR-6727-3p hsa-miR-6070 hsa-miR-615-3p hsa-miR-608
hsa-miR-665 hsa-miR-873-3p hsa-miR-7106-5p hsa-miR-8065 hsa-miR-6776-5p hsa-miR-375-3p hsa-miR-495-5p hsa-miR-374b-5p hsa-miR-140-3p hsa-miR-7-1-3p hsa-miR-7162-5p hsa-miR-4668-3p hsa-miR-4695-3p hsa-miR-4782-5p hsa-miR-154-3p hsa-miR-4751 hsa-miR-4651 hsa-miR-4647 hsa-miR-6814-5p hsa-miR-26a-5p hsa-miR-548aq-3p hsa-miR-6838-3p hsa-miR-20b-3p hsa-miR-4659b-3p hsa-miR-6732-3p
hsa-miR-644a hsa-miR-548l hsa-miR-4723-3p hsa-miR-216b-5p hsa-miR-636 hsa-miR-4732-3p hsa-miR-193b-3p hsa-miR-4643 hsa-miR-23a-3p hsa-miR-3919 hsa-miR-365a-3p hsa-miR-449b-3p hsa-miR-3187-5p hsa-miR-373-5p hsa-miR-1224-5p hsa-miR-342-3p hsa-miR-486-5p hsa-miR-4713-3p hsa-miR-7151-5p hsa-miR-30b-3p hsa-miR-125a-5p hsa-miR-211-5p hsa-miR-223-3p hsa-miR-4458 hsa-miR-3928-3p
hsa-miR-6885-3p hsa-miR-4753-5p hsa-miR-19a-3p hsa-miR-6742-3p hsa-miR-4433a-3p hsa-miR-4709-5p hsa-miR-4680-3p hsa-miR-5002-3p hsa-miR-548t-5p hsa-miR-4279 hsa-miR-519a-3p hsa-miR-147a hsa-miR-5583-3p hsa-miR-4495 hsa-miR-1301-3p hsa-miR-4525 hsa-miR-3913-3p hsa-miR-656-3p hsa-miR-1976 hsa-miR-5571-5p hsa-miR-4510 hsa-miR-5696 hsa-miR-335-5p hsa-miR-1236-3p hsa-miR-129-5p
hsa-miR-4753-3p hsa-miR-6862-3p hsa-miR-623 hsa-miR-1304-5p hsa-miR-4670-3p hsa-miR-4430 hsa-miR-1200 hsa-miR-4277 hsa-miR-511-3p hsa-miR-128-3p hsa-miR-3187-3p hsa-miR-6511a-5p hsa-miR-6124 hsa-miR-203a-5p hsa-miR-7843-3p hsa-miR-200b-3p hsa-miR-4432 hsa-miR-1284 hsa-miR-154-5p hsa-miR-1253 hsa-miR-331-3p hsa-miR-1229-3p hsa-miR-6860 hsa-miR-106a-3p hsa-miR-7110-3p
hsa-miR-7156-3p hsa-miR-646 hsa-miR-4425 hsa-miR-204-5p hsa-miR-126-5p hsa-miR-4768-5p hsa-miR-6895-5p hsa-miR-218-5p hsa-miR-4738-3p hsa-miR-15b-5p hsa-miR-539-5p hsa-miR-3136-3p hsa-miR-196a-5p hsa-miR-7975 hsa-miR-15a-5p hsa-miR-19b-3p hsa-miR-6769b-5p hsa-miR-2467-3p hsa-miR-548p hsa-miR-1250-3p hsa-miR-6832-5p hsa-miR-1252-5p hsa-miR-3681-3p hsa-miR-1271-5p hsa-miR-526b-5p
hsa-miR-130b-5p hsa-miR-335-3p hsa-miR-122-5p hsa-miR-6081 hsa-miR-5189-5p hsa-miR-4681 hsa-miR-802 hsa-miR-4755-3p hsa-miR-3612 hsa-miR-1296-5p hsa-miR-29b-2-5p hsa-miR-6769b-3p hsa-miR-2681-3p hsa-miR-4722-3p hsa-miR-433-3p hsa-miR-589-5p hsa-miR-125b-5p hsa-miR-548aj-3p hsa-miR-6715b-3p hsa-miR-4701-5p hsa-miR-34a-5p hsa-miR-490-3p hsa-miR-190b-5p hsa-miR-140-5p hsa-miR-4662b
hsa-miR-3185 hsa-miR-6851-5p hsa-miR-6866-3p hsa-miR-98-3p hsa-miR-106a-5p hsa-miR-190a-3p hsa-miR-877-3p hsa-miR-1233-3p hsa-miR-4779 hsa-miR-1539 hsa-miR-5699-3p hsa-miR-485-5p hsa-miR-605-3p hsa-miR-4447 hsa-miR-4711-3p hsa-miR-873-5p hsa-miR-3619-5p hsa-miR-1185-2-3p hsa-miR-376a-5p hsa-let-7b-3p hsa-miR-4424 hsa-miR-5008-5p hsa-miR-382-5p hsa-miR-125b-2-3p hsa-miR-6769a-5p
hsa-miR-7111-5p hsa-miR-6729-3p hsa-miR-6817-3p hsa-miR-548j-3p hsa-miR-4724-5p hsa-miR-4471 hsa-let-7f-1-3p hsa-miR-374a-3p hsa-miR-3163 hsa-miR-657 hsa-miR-649 hsa-miR-4434 hsa-miR-24-3p hsa-miR-134-3p hsa-miR-4708-3p hsa-miR-6789-3p hsa-miR-3928-5p hsa-miR-1910-3p hsa-miR-182-3p hsa-miR-203b-3p hsa-miR-195-5p hsa-miR-1-3p hsa-miR-4472 hsa-miR-100-3p hsa-miR-302d-3p
hsa-miR-3188 hsa-miR-2467-5p hsa-miR-4531 hsa-miR-6840-3p hsa-miR-6797-5p hsa-miR-5010-5p hsa-miR-33a-5p hsa-miR-423-3p hsa-miR-3689c hsa-miR-6798-3p hsa-miR-574-5p hsa-miR-3683 hsa-miR-5003-3p hsa-miR-6747-3p hsa-miR-654-5p hsa-miR-3127-3p hsa-miR-377-5p hsa-miR-1307-3p hsa-miR-4470 hsa-miR-3150b-3p hsa-miR-32-3p hsa-miR-6773-5p hsa-miR-4282 hsa-miR-222-3p hsa-miR-4711-5p
hsa-miR-7704 hsa-miR-4275 hsa-miR-223-5p hsa-miR-520d-5p hsa-miR-8485 hsa-miR-186-3p hsa-miR-3158-5p hsa-miR-146a-5p hsa-miR-29a-5p hsa-miR-383-3p hsa-miR-3147 hsa-miR-4268 hsa-miR-362-3p hsa-miR-6868-3p hsa-miR-539-3p hsa-let-7c-3p hsa-miR-188-5p hsa-miR-6887-3p hsa-miR-6809-3p hsa-miR-506-5p hsa-miR-3920 hsa-miR-6867-3p hsa-miR-1237-3p hsa-miR-148b-3p hsa-miR-1251-3p
hsa-miR-92b-3p hsa-miR-4485-5p hsa-miR-6795-3p hsa-miR-181d-5p hsa-miR-5692c hsa-miR-30c-5p hsa-miR-1247-3p hsa-miR-4642 hsa-miR-181a-5p hsa-miR-4487 hsa-miR-7159-5p hsa-miR-4704-3p hsa-miR-6873-3p hsa-miR-3202 hsa-miR-5694 hsa-miR-6741-3p hsa-miR-6804-3p hsa-miR-5706 hsa-miR-139-5p hsa-miR-6807-5p hsa-miR-1273c hsa-miR-584-3p hsa-miR-6499-3p hsa-miR-6883-5p hsa-miR-29b-3p
hsa-miR-4324 hsa-miR-1285-3p hsa-miR-671-5p hsa-miR-361-5p hsa-miR-6748-5p hsa-miR-935 hsa-miR-4775 hsa-miR-520g-3p hsa-miR-3677-5p hsa-miR-1248 hsa-miR-6513-5p hsa-miR-4706 hsa-miR-4427 hsa-miR-424-5p hsa-miR-520b-3p hsa-miR-6861-5p hsa-miR-4480 hsa-miR-4524b-5p hsa-miR-3941 hsa-miR-2277-3p hsa-miR-520a-3p hsa-miR-29c-3p hsa-miR-6750-5p hsa-miR-567 hsa-miR-6881-3p
hsa-miR-637 hsa-miR-323a-3p hsa-miR-7110-5p hsa-miR-214-3p hsa-miR-3943 hsa-miR-6818-5p hsa-miR-5195-3p hsa-miR-7155-3p hsa-miR-127-5p hsa-miR-3160-5p hsa-miR-6746-5p hsa-miR-545-5p hsa-miR-548x-5p hsa-miR-4786-5p hsa-miR-20b-5p hsa-miR-6757-3p hsa-miR-4284 hsa-miR-603 hsa-miR-4518 hsa-miR-5703 hsa-miR-296-5p hsa-miR-495-3p hsa-miR-1913 hsa-miR-3140-3p hsa-miR-6501-3p
hsa-miR-520h hsa-miR-26b-3p hsa-miR-4323 hsa-miR-6785-5p hsa-miR-6847-5p hsa-miR-3152-5p hsa-miR-181b-5p hsa-miR-324-3p hsa-miR-106b-5p hsa-miR-576-5p hsa-miR-3180-5p hsa-miR-3616-5p hsa-miR-365b-3p hsa-miR-4756-3p hsa-miR-4670-5p hsa-miR-579-3p hsa-miR-4428 hsa-miR-4267 hsa-miR-4666a-3p hsa-miR-4254 hsa-miR-6784-5p
